# PRDM15 (PR/SET domain 15)

Organism: Homo sapiens
Source: ChEA3 tissue library, fibroblast
Content: genes co-expressed with the factor in samples of this tissue

Co-expressed genes (300):
SEPTIN14P21 RP4-654C18.1 RP11-243J16.8 RP11-224O19.4 EEF1B2P8 RPL35P6 RP11-697N18.3 RP11-1396O13.2 RP11-608O8.2 HNRNPA1P5 CAB39P1 COX7BP2 RP11-271K11.6 ZBTB35 PRKY ENPP7P3 KB-1042C11.1 OR7E104P IKZF2 TUBB8P2 SLC22A15 AKIRIN1P1 RP13-1056D16.2 RP11-472I20.6 GPATCH2L
SLC22A10 SNX18P10 RPS2P44 RUMY3 ZGRF1 TLNRD1 RP11-1099M24.8 MTCO2P11 RP11-632K20.8 MTCO3P38 PGBD1 RP11-231C14.4 POPDC2 AC010733.5 EXOSC9 B3GALNT1P1 RP11-569A2.2 NLRC5 OR7E13P CEP128 CTD-3148I10.9 RIMKLBP2 RP11-476B13.2 ZNF577 DTWD1
ZNF83 RP11-329J18.4 CBX5P1 SEPTIN14P12 ABC7-42404400C24.1 ATXN7 SNX27 CENPE MTCYBP29 CYCSP11 IGSF6 RP11-709A23.2 ALDH1L1 AC083875.2 ANKRD65 RP11-271C24.3 RP11-397J20.1 C1QTNF3-AMACR MAPK8 OGN SNRPCP19 UBE2CP4 TIMM9P2 NEIL3 CSNK1G1
OGFOD1P1 FBXL13 RPL23AP20 ANKRD36C MTCYBP14 RNF38 AC009238.6 EID3 RP11-540B6.2 LPIN1 SNX18P25 ELMOD3 HSP90AB4P TMEM186 GPAT2 PAN3 TTF2 AC002543.2 BOLA3P3 ZNF714 DDHD1 VPS8 CCDC57 FBXW12 RP11-303G3.6
RP11-1264N5.1 NEK11 KIF14 RP11-810D13.1 NOSTRIN RFC4 CTC-281F24.3 SEC14L4 TP53TG3E SLC35E1 ALG10B MFAP3L BLZF2P TSACC RP3-472M2.2 ATP6V0A2 IGHVII-30-43 CHD1 DLL4 RP11-98J23.2 AC004824.1 AC004824.2 CH17-478G19.2 DEPDC4 USP47
NLRP11 TSLIG3C RP11-268I9.1 RBM25 RASSF6 SLX4IP MRE11P1 XYLT2 RPS6KL1 CFAP44 ASPM RP11-332O19.2 CCL22 PUS10 NEIL1 RP3-405J10.2 RP11-347J14.4 RP11-83M16.3 PTCD3 C5AR1 AC009950.1 RP11-411B10.4 TMEM145 RSRP1 TVP23CP1
TSC2 HERC4 KLF6 NBPF14 PRKAB1 CCDC18 HLA-L RP11-339B9.1 RP11-452J6.2 CYP17A1 C2orf81 AC073052.1 IKZF3 ARGLU1 LRG1 UTS2 ST6GALNAC1 ZNF439 ZNF383 MMS22L PRAP1 RUMY1 KIR3DX1 FAM221A LPO
RYR3 ALDH9A1 TMEM105 CA5A ZMYM1 RPS14P4 PRRG4 AL645728.1 TGM5 KDM4C SULT2A1 PTBP2 SLC26A8 ZBTB8B MAP3K13 ZNF519 NCBP2 NKTR AC090154.1 OPRD1 STX8P1 UBE2G2 CNTNAP3 SNX29P2 ULK4P2
ABCA12 TMEM266 RP1L1 ST18 G2E3 C8A MT1HL1 GUSBP3 BCKDHB HAMP ZNF674 RP11-583F2.6 YY1AP1 RP11-307A17.2 KIAA0753 MORN3 RP11-1017G21.3 TAS2R64P TPM3P2 SLIRP-OT1 LRRC10 RP11-64C12.3 CEACAM22P LRMDA EMC3-AS1
AL365202.1 BRDT SENP6 RPS6KA5 RP11-745A24.1 ABHD1 FBXO7 GPR12 IFT70B NECTIN4-AS1 VAV1 WEE1 SPACA6 MRPS17P1 C4BPB CENPF ABCD4 ZNF169 RP11-44D5.1 FAM227A AC016712.1 POLQ CTB-159G17.3 TRAIP STK33
POM121L7P LILRB1 RP11-454F8.2 CH17-262O2.2 PON3 AC005086.2 RPL31P2 CTD-2554C21.2 TERB1 RPL29P24 CCDC191 NOS2P3 RAB41 WNT9B SPN FAM111A GABBR1 UVSSA STKLD1 ZNF789 RUMY4 MTND5P9 CTC-432M15.3 IL12RB1 MTRF1
MIOX AC074019.2 ZNF785 NBPF26 LCN15 MZT1 HINFP MILR1 AC131263.1 GYG2P1 PRDX3P4 PCNX4 ATCAY PTCHD1 TRPM6 CH17-258A22.4 RP11-1348G14.1 RPL7P14 AC016549.1 MYO1F MCOLN2 PLEKHM1P1 TMEM78 LPAL2 CFAP107
